# Degenerative Mitral Valve Disease

Organism: Homo sapiens
Source: Harmonizome dataset DisGeNET Gene-Disease Associations
Set type: disease
Association: gene-disease associations curated from genetic association studies
Measurement: genetic association by data aggregation from genome-wide association and other genetic association studies

Genes (10):
- ACTA2 (actin alpha 2, smooth muscle)
- DCN (decorin)
- FMOD (fibromodulin)
- ACAN (aggrecan)
- PECAM1 (platelet and endothelial cell adhesion molecule 1)
- LOX (lysyl oxidase)
- REN (renin)
- ESM1 (endothelial cell specific molecule 1)
- ECM2 (extracellular matrix protein 2)
- DES (desmin)

Link: https://www.disgenet.org/browser/0/1/0/C3888570
